Notch Signaling Pathway
Homo sapiens, miEAA, miRPathDB WikiPathways mature

microRNAs (78):
- hsa-let-7c-5p
- hsa-miR-101-3p
- hsa-miR-10b-5p
- hsa-miR-125a-5p
- hsa-miR-125b-5p
- hsa-miR-126-3p
- hsa-miR-135a-5p
- hsa-miR-138-5p
- hsa-miR-145-5p
- hsa-miR-146a-5p
- hsa-miR-151a-5p
- hsa-miR-152-3p
- hsa-miR-155-5p
- hsa-miR-15a-5p
- hsa-miR-16-5p
- hsa-miR-181a-5p
- hsa-miR-182-5p
- hsa-miR-184
- hsa-miR-195-5p
- hsa-miR-196a-5p
- hsa-miR-199a-5p
- hsa-miR-203a-5p
- hsa-miR-206
- hsa-miR-21-5p
- hsa-miR-212-3p
- hsa-miR-22-3p
- hsa-miR-23a-3p
- hsa-miR-23b-3p
- hsa-miR-27a-3p
- hsa-miR-299-5p
- hsa-miR-29a-3p
- hsa-miR-29b-1-5p
- hsa-miR-29b-3p
- hsa-miR-30a-3p
- hsa-miR-30c-5p
- hsa-miR-323a-3p
- hsa-miR-326
- hsa-miR-34a-3p
- hsa-miR-34a-5p
- hsa-miR-34b-3p
- hsa-miR-34c-5p
- hsa-miR-365a-3p
- hsa-miR-410-3p
- hsa-miR-4265
- hsa-miR-4274
- hsa-miR-429
- hsa-miR-4296
- hsa-miR-4322
- hsa-miR-4418
- hsa-miR-449a
- hsa-miR-451a
- hsa-miR-4527
- hsa-miR-4633-3p
- hsa-miR-4643
- hsa-miR-4735-3p
- hsa-miR-4804-3p
- hsa-miR-494-3p
- hsa-miR-509-3-5p
- hsa-miR-509-5p
- hsa-miR-5572
- hsa-miR-625-3p
- hsa-miR-6500-5p
- hsa-miR-6503-5p
- hsa-miR-6755-5p
- hsa-miR-6764-3p
- hsa-miR-6824-3p
- hsa-miR-6841-5p
- hsa-miR-6874-5p
- hsa-miR-6886-3p
- hsa-miR-708-5p
- hsa-miR-874-3p
- hsa-miR-9-3p
- hsa-miR-9-5p
- hsa-miR-92a-1-5p
- hsa-miR-92a-3p
- hsa-miR-938
- hsa-miR-95-3p
- hsa-miR-96-5p
